Relations of Homo sapiens SAP30L in curated interaction databases, through Pathway Commons

SAP30L interacts with BRPF3 (BioGRID) [PMID 31753913]; CIC (BioGRID) [PMID 29844126]; DDX6 (BioGRID) [PMID 35271311]; DVL3 (IntAct/BioGRID) [PMID 32296183]; ESR2 (BioGRID) [PMID 29509190]; FEZ1 (BioGRID/HPRD) [PMID 16484223]; FEZ2 (BioGRID) [PMID 16484223]; FHL2 (BioGRID) [PMID 33961781]; FOXK2 (IntAct/BioGRID) [PMID 25609649]; GATAD1 (BioGRID) [PMID 26841866]; GSPT1 (BioGRID) [PMID 35271311]; H4C1 (BioGRID) [PMID 30804502]; H4C11 (BioGRID) [PMID 30804502]; H4C12 (BioGRID) [PMID 30804502]; H4C13 (BioGRID) [PMID 30804502]; H4C14 (BioGRID) [PMID 30804502]; H4C15 (BioGRID) [PMID 30804502]; H4C16 (BioGRID) [PMID 30804502]; H4C2 (BioGRID) [PMID 30804502]; H4C3 (BioGRID) [PMID 30804502]; H4C4 (BioGRID) [PMID 30804502]; H4C5 (BioGRID) [PMID 30804502]; H4C6 (BioGRID) [PMID 30804502]; H4C8 (BioGRID) [PMID 30804502]; H4C9 (BioGRID) [PMID 30804502].
SAP30L interacts with HBP1 (BioGRID) [PMID 29911972]; HDAC1 (IntAct/BioGRID) [PMID 16820529, 23752268, 28514442, 33961781, 35271311]; HDAC2 (IntAct/BioGRID) [PMID 16820529, 21258344, 35271311]; HDAC3 (BioGRID) [PMID 16820529]; HMBOX1 (IntAct/BioGRID) [PMID 25416956]; HNF4A (BIND) [PMID 14988562]; ING1 (BioGRID) [PMID 33961781]; ING2 (IntAct/BioGRID) [PMID 28514442, 33961781]; MXD1 (IntAct/BioGRID) [PMID 26186194, 28514442, 33961781]; MXD3 (IntAct/BioGRID) [PMID 28514442, 33961781]; PABPC4 (BioGRID) [PMID 35271311]; RBBP4 (IntAct/BioGRID) [PMID 27705803, 33961781]; RBBP7 (IntAct/BioGRID) [PMID 26186194, 27705803, 28514442, 33961781]; SAP30 (BioGRID) [PMID 33961781]; SIN3A (IntAct/BioGRID) [PMID 16820529, 18070604, 21258344]; SINHCAF (IntAct/BioGRID) [PMID 22865885, 28514442, 33961781]; TGIF2 (BioGRID) [PMID 33961781]; TGIF2LX (BioGRID) [PMID 33961781]; TNIP2 (BioGRID) [PMID 27609421]; UBE2O (IntAct) [PMID 19549727]; ZNF704 (IntAct/BioGRID) [PMID 28514442, 33961781].
SAP30L is in a complex with ARID4A (IntAct) [PMID 11238380, 14559996, 14681455, 20142042, 24189169, 33800128]; ARID4B (IntAct) [PMID 11238380, 14559996, 14681455, 20142042, 24189169, 33800128]; BRMS1 (IntAct) [PMID 11238380, 14559996, 14681455, 20142042, 24189169, 33800128]; BRMS1L (IntAct) [PMID 11238380, 14559996, 14681455, 20142042, 24189169, 33800128]; HDAC1 (IntAct) [PMID 11238380, 14559996, 14681455, 20142042, 24189169, 33800128]; HDAC2 (IntAct) [PMID 11238380, 14559996, 14681455, 20142042, 24189169, 33800128]; ING1 (IntAct) [PMID 11238380, 14559996, 14681455, 20142042, 24189169, 33800128]; ING2 (IntAct) [PMID 11238380, 14559996, 14681455, 20142042, 24189169, 33800128]; OGT (IntAct) [PMID 11238380, 14559996, 14681455, 20142042, 24189169, 33800128]; RBBP4 (IntAct) [PMID 11238380, 14559996, 14681455, 20142042, 24189169, 33800128]; RBBP7 (IntAct) [PMID 11238380, 14559996, 14681455, 20142042, 24189169, 33800128]; SAP130 (IntAct) [PMID 11238380, 14559996, 14681455, 20142042, 24189169, 33800128]; SAP30 (IntAct) [PMID 11238380, 14559996, 14681455, 20142042, 24189169, 33800128]; SIN3A (IntAct) [PMID 11238380, 14559996, 14681455, 20142042, 24189169, 33800128]; SIN3B (IntAct) [PMID 11238380, 14559996, 14681455, 20142042, 24189169, 33800128]; SINHCAF (IntAct) [PMID 11238380, 14559996, 14681455, 20142042, 24189169, 33800128]; SUDS3 (IntAct) [PMID 11238380, 14559996, 14681455, 20142042, 24189169, 33800128]; TET1 (IntAct) [PMID 11238380, 14559996, 14681455, 20142042, 24189169, 33800128].